# GSK1511931A

Organism: Homo sapiens
Source: DSigDB
Evidence: kinase inhibitor profiling, GSK panel

Targets (2):
- ALK (ALK receptor tyrosine kinase): 13.67% of control activity at 1uM
- PTK2B (protein tyrosine kinase 2 beta): 6.89% of control activity at 1uM
